Organism: Homo sapiens
Source: miEAA, NPInter mature

microRNAs (48):
- hsa-miR-431-3p
- hsa-miR-3065-3p
- hsa-miR-186-3p
- hsa-miR-636
- hsa-miR-1284
- hsa-miR-659-3p
- hsa-miR-9-3p
- hsa-miR-338-3p
- hsa-miR-3119
- hsa-miR-101-3p
- hsa-miR-520f-3p
- hsa-miR-575
- hsa-miR-770-5p
- hsa-miR-548c-3p
- hsa-miR-144-3p
- hsa-miR-30c-2-3p
- hsa-miR-551b-3p
- hsa-miR-204-5p
- hsa-miR-570-3p
- hsa-miR-29b-2-5p
- hsa-miR-2113
- hsa-miR-7-1-3p
- hsa-miR-655-3p
- hsa-miR-664a-3p
- hsa-miR-455-3p
- hsa-miR-623
- hsa-miR-605-5p
- hsa-miR-767-3p
- hsa-miR-29b-1-5p
- hsa-miR-3140-3p
- hsa-miR-148b-3p
- hsa-miR-148a-3p
- hsa-miR-30c-1-3p
- hsa-miR-188-3p
- hsa-miR-211-5p
- hsa-miR-429
- hsa-miR-200c-3p
- hsa-miR-335-3p
- hsa-miR-200b-3p
- hsa-miR-495-3p
- hsa-miR-548x-3p
- hsa-miR-3192-5p
- hsa-miR-3153
- hsa-miR-142-3p
- hsa-miR-466
- hsa-miR-218-1-3p
- hsa-miR-7-2-3p
- hsa-miR-548d-3p

microRNA set: BCL9
